Organism: Rattus norvegicus
Source: miEAA, miRWalk GO mature

microRNAs (1):
- rno-miR-214-3p

microRNA set: GO0042473 outer ear morphogenesis
